# regulation of chemokine activity

Organism: Homo sapiens
Source: Gene Ontology annotations
Aspect: biological process
Evidence codes: NAS non-traceable author statement

Any process that modulates the frequency, rate or extent of chemokine activity.

Genes annotated directly (2):
- CCRL2 (C-C motif chemokine receptor like 2): involved in, NAS PMID:39466725
- RARRES2 (retinoic acid receptor responder 2): involved in, NAS PMID:39466725

Complexes and other annotated entities (1):
- Chemerin-CCRL2 receptor-ligand scavenger complex: involved in, NAS PMID:39466725

Identifier: GO:1900136
Parent terms: is a regulation of cytokine activity; is a regulation of receptor binding
